mRNA catabolic process
Homo sapiens, Harmonizome dataset GO Biological Process Annotations 2025

The chemical reactions and pathways resulting in the breakdown of mRNA, messenger RNA, which is responsible for carrying the coded genetic 'message', transcribed from DNA, to sites of protein assembly at the ribosomes. (Gene Ontology, GO_0006402)

Link: http://amigo.geneontology.org/amigo/term/GO:0006402
Set type: biological process
Association: gene-biological process associations from curated gene annotations
Measurement: association by literature curation

Genes (50):
DIS3L, AGO4, LSM14B, LSM6, SND1, TUT4, PNPT1, NBAS, THRAP3, NUDT16, MRTO4, ZFP36L2, PDE12, EXOSC9, XRN2, LSM2, DCP2, RNASEH1, AGO3, DDX5, LSM5, SUPV3L1, HSPA1B, EXOSC5, YTHDF2,
EXOSC4, NANOS2, AGO1, NBDY, METTL16, EXOSC2, EXOSC3, SLFN14, XRN1, DIS3L2, NUDT16L1, ERN1, RIDA, DHX34, HSPA1A, NUDT12, ZFP36, RC3H1, POLR2G, TUT7, UPF1, EXOSC10, CNOT10, SKIC3, DXO
